Organism: Bos taurus
Source: Gene Ontology annotations
Aspect: cellular component
Evidence codes: IBA biological aspect of ancestor; IEA electronic annotation; ISS sequence or structural similarity

Genes annotated directly (2):
- UBA2: part of, IEA
- SAE1: part of, ISS; IBA

GO term: SUMO activating enzyme complex
A conserved heterodimeric complex with SUMO activating enzyme activity.
Identifier: GO:0031510
Synonyms: SAE; SUMO E1 activator enzyme complex
Parent terms: is a nuclear protein-containing complex; is a catalytic complex
